GAMG
Homo sapiens, Harmonizome dataset CCLE Cell Line Gene Expression Profiles

Human glioblastoma cell line. (BRENDA Tissue and Enzyme Source Ontology, BTO_0004860)

Set type: cell line
Association: gene-cell line associations by differential expression of gene across cell lines
Measurement: gene expression by microarray

High expression (142):
SLAIN2, IL36B, HUS1, CHM, DNAH11, FLOT1, IRAK2, SLC39A14, DPH6, SNX12, ZC3H11D, HEXB, CXorf58, DNER, FKBP15, IL6ST, TAF9, CENPI, CSTB, FNIP1, MICA, SOD2, CSF2, ZCCHC4, CCDC107,
OTUB2, ATG10, MSANTD3, LRRIQ3, ZNF354C, STC1, GFPT2, IL6, HPS3, SPATA4, CXCL2, FLJ31104, NKX3-1, ANKRD30B, OR5J2, PCDHGA11, HAUS3, H2BC1, EMD, AFF4, IQSEC2, SLC26A8, C8orf48, GRPEL1, PLEKHA3,
SMPX, IL31RA, ARHGAP11A, CHIC1, LOC541472, STEEP1, BCAP29, LOC257396, HTN3, PANK2, KIAA1549L, TMPRSS12, FITM2, CLEC12B, IFT56, E2F7, CKAP2L, PLCZ1, SLC22A4, CSF3, ATP13A3, CXCL8, ADCY8, AKNAD1, CEP43,
GNPDA1, PURB, MBTPS2, HSPA4, RAB28, PSMD2, RTCA, SCG5, RGSL1, RAD21L1, COPRS, CLMP, SPATA16, CNOT9, HSPH1, VPS50, ETF1, FLJ37201, KCNJ15, CDCA2, RAB31, ULBP3, PPIF, UBE2A, SH2B3,
HMGA2, ARL8B, AQP9, NEK4, UBE2K, THAP10, CFAP184, ADAMTS18, AMPH, CLTA, SHH, TNIP1, C6orf58, ZBED8, C7orf25, SLC16A2, SLC25A37, CUL4B, SNAPC1, CHCHD3, LRRN3, EIF5A2, JHY, MOCS2, HPCAL1,
TCF21, RNF7, COMMD8, TNIP2, UBQLN1, KCTD4, SLC30A5, SPTLC3, AVL9, CSTF2, TMEM158, PALM2AKAP2, WBP4, GABRA3, CCDC30, MELK, KIF6

Low expression (272):
LOC100506489, R3HDM4, LRRC71, KCNQ4, DGCR5, ASZ1, SEMA3B, IL5, OPN5, FOXO4, WNT10B, UBE2U, PHACTR3, NECAB1, PNPLA1, WDR18, LOC100505784, CIRBP, MIDN, CLK2, WDR90, LCE1B, FHAD1, BRSK2, TH,
SMCO1, HGD, TCF3, ADAMTS10, PRG2, LINC01565, TMEM216, VPREB1, OCEL1, HELZ, TM4SF4, TMEM143, PLVAP, KCNIP2, SRCAP, OR5V1, MAP2K7, IGLV3-25, ST8SIA5, SRL, LOC283038, SNAP29, BNIPL, AFM, LINC01554,
SPATA6L, CXCR2, A1CF, KATNIP, FITM1, SUFU, KRT20, SCGB3A1, SLC43A2, CFAP299, IL36A, TET3, NMB, FBH1, LOC440117, KLK1, GCM2, LAD1, FBRS, HPR, MAPK8IP3, GATAD2B, NPY2R, TSPYL3, SEPTIN1,
OR52D1, NXPH2, PP2D1, ALOX15, HDGF, AHI1-DT, KRT6C, CRNN, CEACAM6, MARCKSL1, UBALD1, YPEL4, IYD, CD52, TMEM198B, ZBTB22, AP1G2, MZT2A, TRAT1, TACR2, GPC5, L1TD1, TFAP2D, CLSTN3, RPE65,
ZNF579, WIF1, ABCD2, ASIC5, LOC100506351, RPRD2, NOS2, VPS72, ZMYND15, H1-9P, ABCC12, PIH1D1, LOC100506289, WDR37, ZIC5, KRT4, PEBP4, SPSB3, BAAT, IMPG1, KMT5C, WNT8B, HID1, KLHDC3, HSPA12B,
ZAP70, DNPH1, TTTY14, LOC91450, SACK1F, PP12613, IBA57, CCDC125, GPR83, HUNK, TXK, OR5E1P, SSBP3, OR2M4, AKAP19, GRIN3A, FCSK, ZIM3, ATP5F1C, KIR3DL2, GGA2, NLRP4, ATP8B3, DUOX2, TULP1,
RCCD1, COL8A2, RBM17, PTH2R, LRMDA, RORB, LSM14A, ANXA11, RAB11FIP1, OR51E2, FKSG29, CFAP73, ARVCF, CATSPERG, SMARCA4, SLITRK6, POU2AF3, ECH1, NIPAL4, MSS51, MZB1, ATP6V1G3, CDH12, PPP1R9B, SWT1,
PECAM1, GREM2, ZBTB48, CASR, MEF2D, LRAT, UQCR11, CELF6, INTS3, JMJD8, MPPED1, GRIK2, ENTREP3, GSE1, CTNND2, LIX1, KLHL10, PRCC, ALDH16A1, ANKRD17, ADAM20, MOG, EMILIN2, CALB1, SGCZ,
HEMGN, CCR6, GABRP, DCAF12, TRARG1, NDUFS7, TNFSF9, CASQ2, CD248, SLA2, ADRA1D, RAB3GAP2, RCC2, NANOS1, BBLN, ERG, YTHDC1, A2ML1, TSGA10, CDRT15L2, RNF207, KANK4, RHEX, ZNF385D, FBXW9,
CHRM1, ATOSA, C5orf47, KDM6B, MSMB, FAT2, EMB, PGCKA1, GSTA1, CYP2C8, FMO5, LINGO2, EGFEM1P, EML2, SULT1A1, TBX15, APH1A, ICOS, CYP2A13, DGCR8, PHKA1-AS1, PRORP, COL4A4, WDR26, OLIG3,
STEAP4, BBS1, ENPP3, ZNF48, IQCF6, SASH3, CILP2, FMOD, FFAR4, CSNK1G2, SLC13A3, BGN, CDH3, TMEM207, ZNF580, SETD1A, EFCAB13, OR8G2P, CCL17, PKDREJ, DCAF4L2, CIMAP1B
